GOBP_PHOSPHATE_ION_TRANSPORT
Homo sapiens, MSigDB 2026.2.Hs, GO biological process

phosphate ion transport

Exact source: GO:0006817

Members (24):
- CRY2 (cryptochrome circadian regulator 2)
- SLC17A3 (solute carrier family 17 member 3)
- XPR1 (xenotropic and polytropic retrovirus receptor 1)
- SLC17A6 (solute carrier family 17 member 6)
- CLDN3 (claudin 3)
- ANKH (ANKH inorganic pyrophosphate transport regulator)
- SFRP4 (secreted frizzled related protein 4)
- VDR (vitamin D receptor)
- SLC20A2 (solute carrier family 20 member 2)
- SLC17A1 (solute carrier family 17 member 1)
- SLC37A2 (solute carrier family 37 member 2)
- SLC34A3 (solute carrier family 34 member 3)
- CEBPB (CCAAT enhancer binding protein beta)
- SLC25A3 (solute carrier family 25 member 3)
- SLC17A7 (solute carrier family 17 member 7)
- SLC17A8 (solute carrier family 17 member 8)
- SLC17A4 (solute carrier family 17 member 4)
- FGF23 (fibroblast growth factor 23)
- SLC37A4 (solute carrier family 37 member 4)
- SLC37A1 (solute carrier family 37 member 1)
- SLC25A10 (solute carrier family 25 member 10)
- SLC20A1 (solute carrier family 20 member 1)
- SLC34A2 (solute carrier family 34 member 2)
- SLC34A1 (solute carrier family 34 member 1)
